Organism: Homo sapiens
Source: miEAA, NPInter mature

microRNAs (1):
- hsa-miR-370-3p

microRNA set: RP11-293D9.2
